Organism: Mus musculus
Source: Gene Ontology annotations
Aspect: cellular component
Evidence codes: IDA direct assay; IEA electronic annotation; ISO sequence orthology; ISS sequence or structural similarity

Genes annotated directly (10):
- Clu (clusterin): located in, ISS; IEA; ISO
- Cpeb3 (cytoplasmic polyadenylation element binding protein 3): located in, IDA PMID:22153079
- Map2 (microtubule-associated protein 2): is active in, IDA PMID:23936366
- Myo1d (myosin ID): located in, ISS (part of dorsal plus ventral thalamus; part of pyramidal neuron); ISO
- Neurl1a (neuralized E3 ubiquitin protein ligase 1A): located in, IDA PMID:22153079
- Nsmf (NMDA receptor synaptonuclear signaling and neuronal migration factor): located in, ISS; ISO
- Osbp2 (oxysterol binding protein 2): located in, IDA (part of hippocampus CA3) PMID:24245814
- Ptk2b (PTK2 protein tyrosine kinase 2 beta): located in, ISS; ISO
- Sez6 (seizure related gene 6): located in, IDA (part of amacrine cell; part of retina) PMID:18031681
- Slc4a10 (solute carrier family 4, sodium bicarbonate cotransporter-like, member 10): located in, IDA PMID:18165320

Genes annotated directly: located in, ISO (17):
- Arpc2 (actin related protein 2/3 complex, subunit 2)
- Whrn (whirlin)
- Fas (Fas cell surface death receptor)
- Kif5a (kinesin family member 5A)
- Nefh (neurofilament, heavy polypeptide)
- Cask (calcium/calmodulin dependent serine protein kinase)
- Grin2b (glutamate receptor, ionotropic, NMDA2B (epsilon 2))
- Slc1a1 (solute carrier family 1 (neuronal/epithelial high affinity glutamate transporter, system Xag), member 1)
- Ppargc1a (peroxisome proliferative activated receptor, gamma, coactivator 1 alpha)
- Ptpn6 (protein tyrosine phosphatase, non-receptor type 6)
- Enpp1 (ectonucleotide pyrophosphatase/phosphodiesterase 1)
- Rasgrf1 (RAS protein-specific guanine nucleotide-releasing factor 1)
- Rgs12 (regulator of G-protein signaling 12)
- Opcml (opioid binding protein/cell adhesion molecule-like)
- Flna (filamin, alpha)
- Elavl4 (ELAV like RNA binding protein 4)
- Slc7a10 (solute carrier family 7 (cationic amino acid transporter, y+ system), member 10)

Genes annotated directly: located in, ISO; IEA (6):
Map1b, Itsn1, Negr1, Hcn1, Slc17a8, Ykt6

GO term: apical dendrite
A dendrite that emerges near the apical pole of a neuron. In bipolar neurons, apical dendrites are located on the opposite side of the soma from the axon.
Identifier: GO:0097440
Parent terms: is a dendrite
Child terms with annotated genes: apical distal dendrite (1)
